microRNA set: RPS26
Species: Homo sapiens
Database: miEAA, NPInter mature

microRNAs (7):
- hsa-miR-103a-2-5p
- hsa-miR-139-3p
- hsa-miR-186-3p
- hsa-miR-29a-5p
- hsa-miR-29b-2-5p
- hsa-miR-491-3p
- hsa-miR-9-5p
